# Oral leukoplakia

Organism: Homo sapiens
Source: Enrichr library Rare Diseases AutoRIF ARCHS4 Predictions
Set type: genes associated with a disease
Resource: https://amp.pharm.mssm.edu/geneshot/

Genes (200):
ABCC1, ABCD1, ABTB2, ACP2, ACP5, ADORA2A, AKT1S1, AMPD3, ANAPC2, ANXA11, AP1B1, AP5Z1, APH1A, ARHGEF2, ATF5, BCL3, C1QA, C1QC, CAPG, CAPZB, CCR5, CCRL2, CD163, CD274, CD40,
CD68, CEBPB, CERS2, CH507-9B2.1, CHMP4B, CLCN7, CREG1, CSF1R, CTSA, CTSB, CTSD, CTSH, CTSL, CTSZ, CXCL16, CXCL3, CYFIP1, DHX58, DNM2, DOT1L, DRAM1, DUSP5, EHD1, EHD4, ELF4,
ELL, EMILIN2, EPOP, FBRS, FCGRT, FLII, FLVCR2, FOLR2, FOSL2, FTH1, FTL, FURIN, GAA, GAK, GM2A, GPR84, GRAMD1A, GRINA, GRN, HELZ2, HEXB, ICAM1, IER3, IFI30, IFNGR2,
IL1RN, IL27, INF2, INSIG1, IRAK2, IRF5, ISY1-RAB43, KCNN4, KHNYN, KLF16, LACTB, LAMP1, LAP3, LASP1, LGALS9, LGMN, LHFPL2, LILRB2, LILRB4, MAN2B1, MAP2K3, MAPKAPK2, METRNL, MGAT1, MGAT4B,
MMP19, MMP9, MOB3C, MOGS, MSC, MVP, MYO1E, MYO9B, NAGLU, NECTIN2, NFKB1, NFKB2, NFKBIE, NINJ1, NIPAL4, NPC2, NPL, NR1H3, NUCB1, OGFR, OSCAR, OSGIN1, PFKFB3, PHRF1, PI4K2A,
PI4K2B, PIK3R5, PILRA, PIM3, PLAUR, PLEKHM2, PLEKHO2, PNPLA6, PPARD, PPIF, PPP6R1, PRKCD, PSAP, PTPN1, RAB20, RAB35, RAB5C, RAB7B, RAPGEF1, RELB, RIPK1, RNASE1, RNF19B, S100A11, SBNO2,
SDF4, SEC61A1, SEPTIN9, SH3BP1, SIGLEC1, SLAMF7, SLC15A3, SLC16A3, SLC2A6, SLC43A3, SNX9, SOCS1, SOCS3, SPHK1, SPSB1, SQOR, SQSTM1, SRC, SRXN1, STAB1, SZRD1, TCIRG1, TICAM1, TLN1, TMBIM1,
TMEM127, TMEM51, TNFAIP2, TNFRSF14, TNFRSF1B, TNFSF9, TNIP1, TOM1, TPRA1, TRAF1, TRIM25, TRIP10, TSPAN4, TYMP, UBE2Z, UNC93B1, UPF1, USP12, VAC14, VASP, VSIG4, WDR1, WDR81, ZC3H12A, ZDHHC5
